Set: Mismatch repair (MMR) directed by MSH2:MSH3 (MutSbeta)
Species: Homo sapiens
Database: Harmonizome dataset Reactome Pathways
Link: http://www.reactome.org/PathwayBrowser/#/R-HSA-5358606
Set type: pathway
Association: protein-pathway associations from curated pathways
Measurement: association by literature curation

Genes (15):
- MLH1 (mutL homolog 1)
- RPA3 (replication protein A3)
- MSH2 (mutS homolog 2)
- RPA2 (replication protein A2)
- EXO1 (exonuclease 1)
- PCNA (proliferating cell nuclear antigen)
- PMS2 (PMS1 homolog 2, mismatch repair system component)
- LIG1 (DNA ligase 1)
- MSH3 (mutS homolog 3)
- POLD3 (DNA polymerase delta 3, accessory subunit)
- APEX1 (apurinic/apyrimidinic endodeoxyribonuclease 1)
- POLD4 (DNA polymerase delta 4, accessory subunit)
- POLD2 (DNA polymerase delta 2, accessory subunit)
- POLD1 (DNA polymerase delta 1, catalytic subunit)
- RPA1 (replication protein A1)
